GO term: heparan sulfate binding
Species: Mus musculus
Database: Gene Ontology annotations
Description: Binding to heparan sulfate.
Identifier: GO:1904399
Parent terms: is a glycosaminoglycan binding; is a carboxylic acid binding; is a sulfur compound binding
Aspect: molecular function
Evidence codes: IDA direct assay; IEA electronic annotation; ISO sequence orthology; ISS sequence or structural similarity

Genes annotated directly (5):
- Ptn (pleiotrophin): enables, ISO
- Tnfrsf11b (tumor necrosis factor receptor superfamily, member 11b (osteoprotegerin)): enables, IDA PMID:29415886
- Dmbt1 (deleted in malignant brain tumors 1): enables, ISO
- Col11a1 (collagen, type XI, alpha 1): enables, ISO
- Ppia (peptidylprolyl isomerase A): enables, ISS; ISO

Genes annotated directly: enables, ISS; IEA; ISO (4):
- Furin (furin, paired basic amino acid cleaving enzyme)
- Gfra2 (glial cell line derived neurotrophic factor family receptor alpha 2)
- Mdk (midkine)
- Nrtn (neurturin)
